Organism: Mus musculus
Source: Alliance of Genome Resources curated wild-type expression
Aspect: anatomical structure

Genes expressed here (331):
- Npy: (TS24, immunohistochemistry); (TS22, immunohistochemistry)
- Egr1: (TS23, RNA in situ)
- Pou3f3: (TS23, RNA in situ) PMID:22988430; (TS23, RNA in situ)
- Gata2: (TS23, RNA in situ); (TS23, RNA in situ) PMID:22988430; 1 more
- Zfp217: (TS23, RNA in situ)
- Smndc1 (survival motor neuron domain containing 1): (TS23, RNA in situ)
- Prox1: (TS23, RNA in situ) PMID:22988430; (TS23, RNA in situ)
- Pknox1: (TS23, RNA in situ); (TS23, RNA in situ) PMID:22988430
- Hoxb9: (TS23, RNA in situ) PMID:22988430; (TS23, RNA in situ)
- Lmo4: (TS23, RNA in situ); (TS23, RNA in situ) PMID:22988430
- Hivep2: (TS23, RNA in situ) PMID:22988430; (TS23, RNA in situ)
- Zfp326: (TS23, RNA in situ); (TS23, RNA in situ) PMID:22988430
- Trim68: (TS23, RNA in situ) PMID:22988430; (TS23, RNA in situ)
- Gtf2ird1: (TS23, RNA in situ); (TS23, RNA in situ) PMID:22988430
- Hoxd3: (TS23, RNA in situ) PMID:22988430; (TS23, RNA in situ)
- Mafg: (TS23, RNA in situ); (TS23, RNA in situ) PMID:22988430
- Cbl: (TS23, RNA in situ); (TS23, RNA in situ) PMID:22988430
- Brd9: (TS23, RNA in situ); (TS23, RNA in situ) PMID:22988430
- Srebf2: (TS23, RNA in situ); (TS23, RNA in situ) PMID:22988430
- Rnf187: (TS23, RNA in situ); (TS23, RNA in situ) PMID:22988430
- Bach1: (TS23, RNA in situ); (TS23, RNA in situ) PMID:22988430
- Foxk2: (TS23, RNA in situ) PMID:22988430; (TS23, RNA in situ)
- Smarca2: (TS23, RNA in situ); (TS23, RNA in situ) PMID:22988430
- Trim35 (tripartite motif-containing 35): (TS23, RNA in situ) PMID:22988430; (TS23, RNA in situ)
- Zfp90: (TS23, RNA in situ) PMID:22988430; (TS23, RNA in situ)
- Sox18: (TS23, RNA in situ) PMID:22988430; (TS23, RNA in situ)
- Rnf115: (TS23, RNA in situ); (TS23, RNA in situ) PMID:22988430
- Wnt11: (TS23, RNA in situ)
- Smad9: (TS23, RNA in situ); (TS23, RNA in situ) PMID:22988430
- Zfp612 (zinc finger protein 612): (TS23, RNA in situ) PMID:22988430; (TS23, RNA in situ)
- Phf14: (TS23, RNA in situ) PMID:22988430; (TS23, RNA in situ)
- Slc18a3: (TS24, immunohistochemistry); (TS20, immunohistochemistry); 3 more
- Phox2a: (TS23, RNA in situ) PMID:22988430; (TS21, immunohistochemistry) PMID:8922421
- Zfhx2: (TS23, RNA in situ); (TS23, RNA in situ) PMID:22988430
- Ablim1: (TS23, RNA in situ); (TS23, RNA in situ) PMID:22988430
- Hoxc8: (TS23, RNA in situ); (TS23, RNA in situ) PMID:22988430
- Mapk3: (TS28, immunohistochemistry) PMID:25145936; (TS27, immunohistochemistry) PMID:25145936
- Hoxa10: (TS23, RNA in situ) PMID:22988430; (TS23, RNA in situ)
- Hoxc10: (TS23, RNA in situ) PMID:22988430; (TS23, RNA in situ)
- Pex5: (TS23, RNA in situ)
- Dpf3: (TS23, RNA in situ); (TS23, RNA in situ) PMID:22988430
- Irf5 (interferon regulatory factor 5): (TS23, RNA in situ); (TS23, RNA in situ) PMID:22988430
- Ndrg1: (TS23, RNA in situ) PMID:22988430; (TS23, RNA in situ)
- Phf10: (TS23, RNA in situ); (TS23, RNA in situ) PMID:22988430
- Mcrs1: (TS23, RNA in situ); (TS23, RNA in situ) PMID:22988430
- Th (tyrosine hydroxylase): (TS20, immunohistochemistry); (TS22, immunohistochemistry); 6 more
- Ndrg3: (TS23, RNA in situ) PMID:22988430; (TS23, RNA in situ)
- Atf5: (TS23, RNA in situ) PMID:22988430; (TS23, RNA in situ)
- Prune2: (TS23, RNA in situ)
- Tcf25: (TS23, RNA in situ)
- Ppp3ca: (TS23, RNA in situ)
- Brca1: (TS23, RNA in situ) PMID:22988430; (TS23, RNA in situ)
- Kcnk9: (TS21, RNA in situ)
- Thbs3: (TS23, RNA in situ); (TS23, RNA in situ) PMID:22988430
- Rufy3: (TS21, RNA in situ)
- Id2: (TS23, RNA in situ) PMID:22988430; (TS23, RNA in situ)
- Isl1: (TS23, RNA in situ); (TS23, RNA in situ) PMID:22988430
- Gata3: (TS23, RNA in situ) PMID:22988430; (TS23, RNA in situ)
- Scn3b: (TS21, RNA in situ)
- Dpf2: (TS23, RNA in situ); (TS23, RNA in situ) PMID:22988430
- Tnr: (TS23, RNA in situ)
- Zfp27: (TS23, RNA in situ); (TS23, RNA in situ) PMID:22988430
- Mxd1: (TS23, RNA in situ); (TS23, RNA in situ) PMID:22988430
- Hmgb1: (TS23, RNA in situ) PMID:22988430
- Ncoa2: (TS23, RNA in situ) PMID:22988430; (TS23, RNA in situ)
- Mapk10: (TS23, RNA in situ)
- Afdn: (TS23, RNA in situ) PMID:22988430; (TS23, RNA in situ)
- Zfp426: (TS23, RNA in situ); (TS23, RNA in situ) PMID:22988430
- Atf4: (TS23, RNA in situ); (TS23, RNA in situ) PMID:22988430
- Zfp445: (TS23, RNA in situ); (TS23, RNA in situ) PMID:22988430
- Zmynd8: (TS23, RNA in situ); (TS23, RNA in situ) PMID:22988430
- Ankfy1: (TS23, RNA in situ) PMID:22988430; (TS23, RNA in situ)
- Znrf1: (TS23, RNA in situ); (TS23, RNA in situ) PMID:22988430
- Obox5: (TS23, RNA in situ); (TS23, RNA in situ) PMID:22988430
- Dido1: (TS23, RNA in situ); (TS23, RNA in situ) PMID:22988430
- Rtn2: (TS22, RNA in situ) PMID:22988430; (TS23, RNA in situ) PMID:22988430; 1 more
- Epas1: (TS23, RNA in situ); (TS23, RNA in situ) PMID:22988430
- Arid1a: (TS23, RNA in situ); (TS23, RNA in situ) PMID:22988430
- Zfp639: (TS23, RNA in situ); (TS23, RNA in situ) PMID:22988430
- Pfkp: (TS23, RNA in situ)
- Meis1: (TS23, RNA in situ); (TS23, RNA in situ) PMID:22988430
- Zmynd19: (TS23, RNA in situ) PMID:22988430; (TS23, RNA in situ)
- Rnf103: (TS23, RNA in situ); (TS23, RNA in situ) PMID:22988430
- Nr2f1: (TS23, RNA in situ); (TS23, RNA in situ) PMID:22988430
- Klhl9: (TS23, RNA in situ); (TS23, RNA in situ) PMID:22988430
- Thap7: (TS23, RNA in situ) PMID:22988430; (TS23, RNA in situ)
- Plxnc1: (TS23, RNA in situ); (TS23, RNA in situ) PMID:22988430
- Hmbox1: (TS23, RNA in situ); (TS23, RNA in situ) PMID:22988430
- Rtn4: (TS23, RNA in situ); (TS23, RNA in situ) PMID:22988430; 1 more
- Eif4h: (TS23, RNA in situ); (TS23, RNA in situ) PMID:22988430
- Six1: (TS23, RNA in situ) PMID:22988430; (TS23, RNA in situ)
- Pcgf3: (TS23, RNA in situ) PMID:22988430; (TS23, RNA in situ)
- Lrig2: (TS28, immunohistochemistry) PMID:25145936; (TS23, RNA in situ) PMID:30885509; 2 more
- Sst: (TS23, RNA in situ)
- Smarca4: (TS23, RNA in situ); (TS23, RNA in situ) PMID:22988430
- Sin3b: (TS23, RNA in situ); (TS23, RNA in situ) PMID:22988430
- Apc: (TS23, RNA in situ)
- Zfp369: (TS23, RNA in situ); (TS23, RNA in situ) PMID:22988430
- Mef2c: (TS23, RNA in situ); (TS23, RNA in situ) PMID:22988430
- Tgif2: (TS23, RNA in situ) PMID:22988430; (TS23, RNA in situ)
- Klf7 (Kruppel-like transcription factor 7 (ubiquitous)): (TS23, RNA in situ); (TS23, RNA in situ) PMID:22988430; 1 more
- Zfp318: (TS23, RNA in situ); (TS23, RNA in situ) PMID:22988430
- Tfe3: (TS23, RNA in situ) PMID:22988430; (TS23, RNA in situ)
- Ndrg4: (TS23, RNA in situ); (TS23, RNA in situ) PMID:22988430
- Zbtb16: (TS23, RNA in situ) PMID:22988430; (TS23, RNA in situ)
- Tcf4: (TS23, RNA in situ); (TS23, RNA in situ) PMID:22988430
- Rorc (RAR-related orphan receptor gamma): (TS23, RNA in situ); (TS23, RNA in situ) PMID:22988430
- Eea1: (TS23, RNA in situ) PMID:22988430; (TS23, RNA in situ)
- Xbp1: (TS23, RNA in situ); (TS23, RNA in situ) PMID:22988430
- Pcgf1: (TS23, RNA in situ); (TS23, RNA in situ) PMID:22988430
- Ccl27b: (TS23, RNA in situ)
- Ring1: (TS23, RNA in situ); (TS23, RNA in situ) PMID:22988430
- Tfap2b: (TS23, RNA in situ); (TS23, RNA in situ) PMID:22988430
- Myt1l: (TS23, RNA in situ); (TS23, RNA in situ) PMID:22988430
- Mki67 (antigen identified by monoclonal antibody Ki 67): (TS27, immunohistochemistry) PMID:30885509
- Lmo1: (TS23, RNA in situ); (TS23, RNA in situ) PMID:22988430; 1 more
- Pou6f1: (TS23, RNA in situ); (TS23, RNA in situ) PMID:22988430
- Plcb4: (TS23, RNA in situ)
- Cnot7: (TS23, RNA in situ); (TS23, RNA in situ) PMID:22988430
- Nfe2l1: (TS23, RNA in situ); (TS23, RNA in situ) PMID:22988430
- Nefh (neurofilament, heavy polypeptide): (TS22, immunohistochemistry); (TS26, immunohistochemistry)
- Snf8: (TS23, RNA in situ); (TS23, RNA in situ) PMID:22988430
- Trim2: (TS23, RNA in situ) PMID:22988430; (TS23, RNA in situ)
- Prickle1: (TS23, RNA in situ)
- Myc (Myc proto-oncogene, bHLH transcription factor): (TS23, RNA in situ); (TS23, RNA in situ) PMID:22988430
- Calcb: (TS21, RNA in situ)
- Nr2c1: (TS23, RNA in situ) PMID:22988430
- Sharpin: (TS23, RNA in situ)
- Sox7 (SRY (sex determining region Y)-box 7): (TS23, RNA in situ); (TS23, RNA in situ) PMID:22988430
- Cacna1b: (TS23, RNA in situ)
- Zbtb22: (TS23, RNA in situ) PMID:22988430; (TS23, RNA in situ)
- Prrx1: (TS23, RNA in situ); (TS23, RNA in situ) PMID:22988430
- Phf1: (TS23, RNA in situ) PMID:22988430; (TS23, RNA in situ)
- Cr1l: (TS23, RNA in situ)
- Hand1: (TS23, RNA in situ); (TS23, RNA in situ) PMID:22988430
- Sema4f (sema domain, immunoglobulin domain (Ig), TM domain, and short cytoplasmic domain): (TS23, RNA in situ)
- U2af1: (TS23, RNA in situ)
- Hpse2: (TS22, immunohistochemistry) PMID:25145936; (TS28, immunohistochemistry) PMID:25145936; 1 more
- Mxd3: (TS23, RNA in situ)
- Cops3: (TS23, RNA in situ); (TS23, RNA in situ) PMID:22988430
- Lhx4: (TS23, RNA in situ)
- Mapt: (TS21, RNA in situ)
- Hmgb2: (TS23, RNA in situ) PMID:22988430; (TS23, RNA in situ)
- Kdm5b: (TS23, RNA in situ); (TS23, RNA in situ) PMID:22988430
- Zfhx3: (TS23, RNA in situ) PMID:22988430; (TS23, RNA in situ)
- Kif1a: (TS23, RNA in situ); (TS23, RNA in situ) PMID:22988430
- Pou2f2: (TS23, RNA in situ); (TS23, RNA in situ) PMID:22988430
- Peg3: (TS23, RNA in situ)
- Rnf130: (TS23, RNA in situ); (TS23, RNA in situ) PMID:22988430
- Ascl1: (TS21, RNA in situ); (TS21, RNA in situ) PMID:20510229
- Nr4a1: (TS23, RNA in situ); (TS23, RNA in situ) PMID:22988430
- Elf2: (TS23, RNA in situ)
- Zfp536: (TS23, RNA in situ)
- Tacc2: (TS23, RNA in situ); (TS23, RNA in situ) PMID:22988430
- Bax: (TS23, RNA in situ)
- Gtf3a: (TS23, RNA in situ) PMID:22988430; (TS23, RNA in situ)
- Hey1: (TS23, RNA in situ)
- Sox9 (SRY (sex determining region Y)-box 9): (TS23, RNA in situ) PMID:22988430; (TS23, RNA in situ)
- Maff: (TS23, RNA in situ); (TS23, RNA in situ) PMID:22988430
- Pitx1: (TS23, RNA in situ)
- Mnt: (TS23, RNA in situ); (TS23, RNA in situ) PMID:22988430
- Pou3f1: (TS23, RNA in situ); (TS23, RNA in situ) PMID:22988430
- Rnf31: (TS23, RNA in situ) PMID:22988430
- Lztr1: (TS23, RNA in situ); (TS23, RNA in situ) PMID:22988430
- Vip: (TS21, RNA in situ)
- Stat3: (TS23, RNA in situ); (TS23, RNA in situ) PMID:22988430
- Trim47: (TS23, RNA in situ); (TS23, RNA in situ) PMID:22988430
- Zfp692: (TS23, RNA in situ); (TS23, RNA in situ) PMID:22988430
- Fos: (TS23, RNA in situ) PMID:22988430; (TS23, RNA in situ)
- Sox4: (TS23, RNA in situ); (TS23, RNA in situ) PMID:22988430
- E4f1: (TS23, RNA in situ) PMID:22988430; (TS23, RNA in situ)
- Tlx2: (TS23, RNA in situ)
- Pax3: (TS23, RNA in situ); (TS23, RNA in situ) PMID:22988430
- Hmgxb3: (TS23, RNA in situ) PMID:22988430; (TS23, RNA in situ)
- Uchl1: (TS22, immunohistochemistry) PMID:34425092; (TS22, immunohistochemistry); 8 more
- Zfp804a: (TS21, RNA in situ)
- Otp: (TS23, RNA in situ) PMID:22988430; (TS23, RNA in situ)
- Tomm6 (translocase of outer mitochondrial membrane 6): (TS23, RNA in situ); (TS23, RNA in situ) PMID:22988430
- Zfp532: (TS23, RNA in situ) PMID:22988430
- Jund: (TS23, RNA in situ); (TS23, RNA in situ) PMID:22988430
- Epha5 (Eph receptor A5): (TS23, RNA in situ)
- Phox2b: (TS23, RNA in situ); (TS23, RNA in situ) PMID:22988430
- Sox10: (TS19, RNA in situ) PMID:34425092; (TS23, RNA in situ); 6 more
- Nefm: (TS23, immunohistochemistry) PMID:22988430
- Ing4: (TS23, RNA in situ); (TS23, RNA in situ) PMID:22988430
- Calca: (TS22, immunohistochemistry); (TS24, immunohistochemistry); 1 more
- Sdc2: (TS23, RNA in situ)
- Ahr: (TS23, RNA in situ); (TS23, RNA in situ) PMID:22988430
- Rarg: (TS23, RNA in situ) PMID:22988430; (TS23, RNA in situ)
- Bfar: (TS23, RNA in situ) PMID:22988430
- Bex3: (TS23, RNA in situ)
- Id4: (TS23, RNA in situ)
- Cited2: (TS23, RNA in situ); (TS23, RNA in situ) PMID:22988430
- Myt1 (myelin transcription factor 1): (TS23, RNA in situ); (TS23, RNA in situ) PMID:22988430
- Slc10a4: (TS21, RNA in situ)
- Zfp9: (TS23, RNA in situ)
- Mrps17: (TS23, RNA in situ); (TS23, RNA in situ) PMID:22988430
- Stmn2 (stathmin-like 2): (TS23, RNA in situ)
- Hic2: (TS23, RNA in situ)
- Plxna3: (TS23, RNA in situ) PMID:22988430; (TS23, RNA in situ)
- Alcam: (TS23, RNA in situ)
- Rimkla: (TS23, RNA in situ)
- Egln1: (TS23, RNA in situ) PMID:22988430; (TS23, RNA in situ)
- Hand2: (TS23, RNA in situ); (TS23, RNA in situ) PMID:22988430
- Zmym3: (TS23, RNA in situ); (TS23, RNA in situ) PMID:22988430
- Cops2: (TS23, RNA in situ); (TS23, RNA in situ) PMID:22988430
- Cdh19: (TS19, RNA in situ) PMID:34425092
- Sox2: (TS23, RNA in situ); (TS23, RNA in situ) PMID:22988430
- Nrip1: (TS23, RNA in situ)
- Brd3: (TS23, RNA in situ); (TS23, RNA in situ) PMID:22988430
- Atf2: (TS23, RNA in situ); (TS23, RNA in situ) PMID:22988430
- Tead1: (TS23, RNA in situ); (TS23, RNA in situ) PMID:22988430
- Usf1: (TS23, RNA in situ); (TS23, RNA in situ) PMID:22988430
- Hmx1: (TS23, RNA in situ) PMID:22988430; (TS23, RNA in situ)
- Crip2: (TS23, RNA in situ) PMID:22988430; (TS23, RNA in situ)
- Zcchc14: (TS23, RNA in situ); (TS23, RNA in situ) PMID:22988430
- Zfp46: (TS23, RNA in situ); (TS23, RNA in situ) PMID:22988430
- Kdm4b: (TS23, RNA in situ); (TS23, RNA in situ) PMID:22988430
- Kmt2c (lysine (K)-specific methyltransferase 2C): (TS23, RNA in situ); (TS23, RNA in situ) PMID:22988430
- Zpr1 (ZPR1 zinc finger): (TS23, RNA in situ) PMID:22988430; (TS23, RNA in situ)
- Ntrk2 (neurotrophic tyrosine kinase, receptor, type 2): (TS23, RNA in situ)
- Btf3: (TS23, RNA in situ); (TS23, RNA in situ) PMID:22988430
- Nell1 (NEL-like 1): (TS23, RNA in situ)
- 4930555K19Rik: (TS23, RNA in situ) PMID:22988430; (TS23, RNA in situ)
- Pxn: (TS23, RNA in situ) PMID:22988430; (TS23, RNA in situ)
- Dcun1d3: (TS23, RNA in situ); (TS23, RNA in situ) PMID:22988430
- Hpse: (TS28, immunohistochemistry) PMID:25145936; (TS22, immunohistochemistry) PMID:25145936; 1 more
- Tox: (TS23, RNA in situ) PMID:22988430; (TS23, RNA in situ)
- Brd2: (TS23, RNA in situ) PMID:22988430; (TS23, RNA in situ)
- Onecut1: (TS23, RNA in situ) PMID:22988430
- Aip: (TS23, RNA in situ) PMID:22988430; (TS23, RNA in situ)
- Chd4: (TS23, RNA in situ) PMID:22988430; (TS23, RNA in situ)
- Tcf21: (TS23, RNA in situ)
- Zdhhc2: (TS23, RNA in situ)
- Dcx: (TS21, RNA in situ)
- Baz2a: (TS23, RNA in situ) PMID:22988430
- Zbtb1 (zinc finger and BTB domain containing 1): (TS23, RNA in situ) PMID:22988430
- Uhrf2: (TS23, RNA in situ)
- Cops4: (TS23, RNA in situ); (TS23, RNA in situ) PMID:22988430
- Tbx3: (TS23, RNA in situ) PMID:22988430; (TS23, RNA in situ)
- Vps26b: (TS23, RNA in situ); (TS23, RNA in situ) PMID:22988430
- Cic: (TS23, RNA in situ)
- Dcp1a: (TS23, RNA in situ) PMID:22988430
- Smarcd1 (SWI/SNF related BAF chromatin remodeling complex subunit D1): (TS23, RNA in situ); (TS23, RNA in situ) PMID:22988430
- Creb3: (TS23, RNA in situ); (TS23, RNA in situ) PMID:22988430
- Rxrb: (TS23, RNA in situ); (TS23, RNA in situ) PMID:22988430
- Mtdh: (TS23, RNA in situ)
- Qrich1: (TS23, RNA in situ); (TS23, RNA in situ) PMID:22988430
- Zfp28: (TS23, RNA in situ) PMID:22988430; (TS23, RNA in situ)
- Ngfr: (TS21, immunohistochemistry) PMID:34425092; (TS20, immunohistochemistry) PMID:34425092; 2 more
- Ndrg2: (TS23, RNA in situ); (TS23, RNA in situ) PMID:22988430; 1 more
- Gtf2a1: (TS23, RNA in situ) PMID:22988430; (TS23, RNA in situ)
- Cux2: (TS23, RNA in situ) PMID:22988430; (TS23, RNA in situ)
- Zfp467: (TS23, RNA in situ); (TS23, RNA in situ) PMID:22988430
- Csnk1e: (TS23, RNA in situ)
- Nr1d1: (TS23, RNA in situ)
- Ppp2r2c: (TS23, RNA in situ)
- Tubb3: (TS27, immunohistochemistry) PMID:30885509; (TS28, immunohistochemistry) PMID:25145936
- Atp1b1: (TS23, RNA in situ)
- Pou2f1: (TS23, RNA in situ); (TS23, RNA in situ) PMID:22988430
- Snap91: (TS23, RNA in situ)
- Ret: (TS23, RNA in situ)
- Foxc2: (TS23, RNA in situ)
- Birc6: (TS23, RNA in situ); (TS23, RNA in situ) PMID:22988430
- Kdm4a: (TS23, RNA in situ); (TS23, RNA in situ) PMID:22988430
- Trim8 (tripartite motif-containing 8): (TS23, RNA in situ); (TS23, RNA in situ) PMID:22988430
- Usf2: (TS23, RNA in situ); (TS23, RNA in situ) PMID:22988430
- Sqstm1: (TS23, RNA in situ); (TS23, RNA in situ) PMID:22988430
- Rnf14: (TS23, RNA in situ); (TS23, RNA in situ) PMID:22988430
- Trim9: (TS23, RNA in situ); (TS23, RNA in situ) PMID:22988430
- Wnt4: (TS27, immunohistochemistry) PMID:30885509
- Skp1: (TS23, RNA in situ)
- Kif1b: (TS23, RNA in situ); (TS23, RNA in situ) PMID:22988430
- Klhl40: (TS23, RNA in situ) PMID:22988430; (TS23, RNA in situ)
- Cops6: (TS23, RNA in situ); (TS23, RNA in situ) PMID:22988430
- Meox2: (TS23, RNA in situ); (TS23, RNA in situ) PMID:22988430
- Msx2: (TS23, RNA in situ); (TS23, RNA in situ) PMID:22988430
- Ccl27a: (TS23, RNA in situ)
- Pbrm1: (TS23, RNA in situ); (TS23, RNA in situ) PMID:22988430
- Rnf112 (ring finger protein 112): (TS23, RNA in situ) PMID:22988430; (TS23, RNA in situ)
- Lcor: (TS23, RNA in situ); (TS23, RNA in situ) PMID:22988430
- Capza1: (TS27, immunohistochemistry) PMID:30885509
- Nos1: (TS24, immunohistochemistry); (TS28, immunohistochemistry) PMID:30885509; 4 more
- Maml3: (TS23, RNA in situ); (TS23, RNA in situ) PMID:22988430
- Tcf20: (TS23, RNA in situ) PMID:22988430; (TS23, RNA in situ)
- Anapc11: (TS23, RNA in situ); (TS23, RNA in situ) PMID:22988430
- Ntrk3: (TS21, RNA in situ)
- Hivep1 (human immunodeficiency virus type I enhancer binding protein 1): (TS23, RNA in situ); (TS23, RNA in situ) PMID:22988430
- Sf1: (TS23, RNA in situ); (TS23, RNA in situ) PMID:22988430
- Ets2: (TS23, RNA in situ); (TS23, RNA in situ) PMID:22988430
- Bop1: (TS23, RNA in situ); (TS23, RNA in situ) PMID:22988430
- Limk1: (TS23, RNA in situ); (TS23, RNA in situ) PMID:22988430
- Mapk8ip3: (TS23, RNA in situ)
- Mpnd: (TS23, RNA in situ); (TS23, RNA in situ) PMID:22988430
- Hoxd10: (TS23, RNA in situ) PMID:22988430; (TS23, RNA in situ)
- Mapk1: (TS28, immunohistochemistry) PMID:25145936; (TS27, immunohistochemistry) PMID:25145936
- Rnf113a1: (TS23, RNA in situ); (TS23, RNA in situ) PMID:22988430
- Mkrn2: (TS23, RNA in situ) PMID:22988430; (TS23, RNA in situ)
- Bach2: (TS23, RNA in situ); (TS23, RNA in situ) PMID:22988430
- Tgif1: (TS23, RNA in situ); (TS23, RNA in situ) PMID:22988430
- Zfr: (TS23, RNA in situ) PMID:22988430; (TS23, RNA in situ)
- Satb1: (TS23, RNA in situ); (TS23, RNA in situ) PMID:22988430
- Map1b: (TS21, RNA in situ)
- Zscan21: (TS23, RNA in situ) PMID:22988430; (TS23, RNA in situ)
- Rnf5: (TS23, RNA in situ); (TS23, RNA in situ) PMID:22988430
- Prph: (TS23, immunohistochemistry) PMID:30885509; (TS28, immunohistochemistry) PMID:30885509
- Id1: (TS23, RNA in situ) PMID:22988430; (TS23, RNA in situ)
- Ppp2r1a (protein phosphatase 2, regulatory subunit A, alpha): (TS23, RNA in situ)
- Rnf44 (ring finger protein 44): (TS23, RNA in situ) PMID:22988430; (TS23, RNA in situ)
- Cers5: (TS23, RNA in situ) PMID:22988430; (TS23, RNA in situ)
- Rlf: (TS23, RNA in situ) PMID:22988430; (TS23, RNA in situ)
- Chrm1: (TS23, RNA in situ)
- Trim16: (TS23, RNA in situ); (TS23, RNA in situ) PMID:22988430
- Cttn: (TS23, RNA in situ); (TS23, RNA in situ) PMID:22988430
- Naip2: (TS23, RNA in situ) PMID:22988430; (TS23, RNA in situ)
- Pogz: (TS23, RNA in situ); (TS23, RNA in situ) PMID:22988430
- Hoxc9: (TS23, RNA in situ) PMID:22988430
- Heyl: (TS23, RNA in situ) PMID:22988430; (TS23, RNA in situ)
- Gmeb1: (TS23, RNA in situ); (TS23, RNA in situ) PMID:22988430
- Sox8: (TS23, RNA in situ)
- Dpf1: (TS23, RNA in situ); (TS23, RNA in situ) PMID:22988430
- Rnf41 (ring finger protein 41): (TS23, RNA in situ) PMID:22988430; (TS23, RNA in situ)
- D17H6S56E-5: (TS23, RNA in situ)
- Rara: (TS23, RNA in situ) PMID:22988430; (TS23, RNA in situ)
- Sdc3: (TS23, RNA in situ)
- Elavl4: (TS23, immunohistochemistry); (TS23, immunohistochemistry) PMID:25968320; 4 more
- Gap43: (TS21, RNA in situ); (TS21, RNA in situ) PMID:20510229
- Alx3: (TS23, RNA in situ)
- Trim3: (TS23, RNA in situ); (TS23, RNA in situ) PMID:22988430
- Phip (pleckstrin homology domain interacting protein): (TS23, RNA in situ) PMID:22988430; (TS23, RNA in situ)
- Kif5c: (TS21, RNA in situ)

Structure: pelvic ganglion
The pelvic ganglion (TS:19-TS:28): the pelvic ganglia provide autonomic innervation to the organs of the genitourinary system and lower bowel and are comprised of both sympathetic and parasympathetic neurons. In the mouse they are paired, morphologically discrete, major ganglia in the pelvic region positioned on either side of the urethra where the urethra meets the bladder neck. The pelvic ganglia are derived from the sacral neural crest progenitors that migrate ventrally from the level of somites X-Y ventrally into the urogenital sinus where they form aggregates between the hind gut and the urogenital sinus during organogenesis. In the GUDMAP database, the pelvic ganglia are considered part of the genitourinary system, although some of the sympathetic and parasympathetic neurons project instead to the lower bowel.
Identifier: EMAPA:31527
Parent terms: part of urinary system; part of nerves of urogenital sinus
